# SRP-dependent Cotranslational Protein Targeting to Membrane (GO:0006614)

Organism: Homo sapiens
Source: Enrichr library GO Biological Process 2026
Set type: genes annotated to a Gene Ontology biological process
Resource: http://www.geneontology.org/

Genes (14):
SEC61A1, SEC61A2, SEC61B, SEC61G, SEC63, SRP14, SRP19, SRP54, SRP68, SRP72, SRP9, SRPRA, SRPRB, ZFAND2B
